Relations of Homo sapiens LEO1 in curated interaction databases, through Pathway Commons

LEO1 interacts with ACTB (BioGRID) [PMID 35271311]; ACTC1 (BioGRID) [PMID 30890647]; AGO4 (BioGRID) [PMID 33961781]; AKR7A2 (IntAct/BioGRID) [PMID 26496610]; ANKRD28 (BioGRID) [PMID 22863883]; ANLN (BioGRID) [PMID 33961781]; ARRB2 (IntAct/BioGRID) [PMID 17620599]; ASH2L (DIP) [PMID 19136632]; ATF1 (BioGRID) [PMID 35271311]; BMX (IntAct/BioGRID) [PMID 31980649]; BRD2 (BioGRID) [PMID 36736316]; BRD4 (BioGRID) [PMID 32416067]; C9orf78 (BioGRID) [PMID 35241646]; CCNT1 (BioGRID) [PMID 22939629]; CCT8L2 (BioGRID) [PMID 33961781]; CDC73 (IntAct/DIP/BioGRID) [PMID 15632063, 15923622, 16024656, 18469135, 19136632, 20178742 and 11 more]; CDK11A (BioGRID) [PMID 26344197]; CDK2AP1 (IntAct/BioGRID) [PMID 26496610]; CENPA (BioGRID) [PMID 34079125]; CHD2 (BioGRID) [PMID 26344197]; CHD4 (BioGRID) [PMID 28977666]; CIAO1 (BioGRID) [PMID 23891004]; COG5 (BioGRID) [PMID 33961781]; COIL (BioGRID) [PMID 34079125]; CPNE9 (BioGRID) [PMID 33961781].
LEO1 interacts with CPSF1 (DIP) [PMID 19136632]; CPSF2 (DIP) [PMID 19136632]; CPSF3 (DIP) [PMID 19136632]; CPSF6 (BioGRID) [PMID 35271311]; CSNK1G2 (IntAct/BioGRID) [PMID 32707033]; CSNK2A1 (IntAct/BioGRID) [PMID 22113938, 22939629]; CSNK2B (BioGRID) [PMID 35271311]; CSTF2 (DIP) [PMID 19136632]; CSTF3 (DIP) [PMID 19136632]; CTNNB1 (IntAct/BioGRID) [PMID 16630820]; CTR9 (IntAct/DIP/BioGRID) [PMID 15632063, 15923622, 16024656, 18469135, 19136632, 20178742 and 8 more]; DCTN2 (BioGRID) [PMID 22863883]; DCTN3 (BioGRID) [PMID 22863883]; DDA1 (BioGRID) [PMID 37689310]; DDX23 (BioGRID) [PMID 34079125]; DNMT3A (BioGRID) [PMID 21406692]; DNMT3B (BioGRID) [PMID 21406692]; DYRK1A (IntAct) [PMID 35914814]; EFTUD2 (BioGRID) [PMID 28515276]; EHMT2 (IntAct) [PMID 29774127]; ELOA (IntAct/BioGRID) [PMID 26496610, 27173435, 33298525]; ELOB (BioGRID) [PMID 31253590]; ELOF1 (BioGRID) [PMID 34108663]; EP300 (BioGRID) [PMID 33742100]; ERCC6 (BioGRID) [PMID 31722399].
LEO1 interacts with FIP1L1 (DIP) [PMID 19136632]; FLNB (BioGRID) [PMID 22863883]; FMR1 (IntAct) [PMID 32525608]; FUS (BioGRID) [PMID 35271311]; GNL2 (BioGRID) [PMID 33961781]; GPRASP3 (IntAct/BioGRID) [PMID 32296183]; H1-1 (BioGRID) [PMID 24360965]; H1-2 (BioGRID) [PMID 24360965]; H1-4 (IntAct/BioGRID) [PMID 28514442, 33961781]; H2BC21 (BioGRID) [PMID 35271311]; H3C1 (BioGRID) [PMID 22451921]; H3C10 (BioGRID) [PMID 22451921]; H3C11 (BioGRID) [PMID 22451921]; H3C12 (BioGRID) [PMID 22451921]; H3C2 (BioGRID) [PMID 22451921]; H3C3 (BioGRID) [PMID 22451921]; H3C4 (BioGRID) [PMID 22451921]; H3C6 (BioGRID) [PMID 22451921]; H3C7 (BioGRID) [PMID 22451921]; H3C8 (BioGRID) [PMID 22451921]; H4C1 (BioGRID) [PMID 30804502]; H4C11 (BioGRID) [PMID 30804502]; H4C12 (BioGRID) [PMID 30804502]; H4C13 (BioGRID) [PMID 30804502]; H4C14 (BioGRID) [PMID 30804502].
LEO1 interacts with H4C15 (BioGRID) [PMID 30804502]; H4C16 (BioGRID) [PMID 30804502]; H4C2 (BioGRID) [PMID 30804502]; H4C3 (BioGRID) [PMID 30804502]; H4C4 (BioGRID) [PMID 30804502]; H4C5 (BioGRID) [PMID 30804502]; H4C6 (BioGRID) [PMID 30804502]; H4C8 (BioGRID) [PMID 30804502]; H4C9 (BioGRID) [PMID 30804502]; HADHA (BioGRID) [PMID 20305087]; HADHB (BioGRID) [PMID 20305087]; KMT2A (IntAct/BioGRID) [PMID 20541477]; KMT2C (DIP) [PMID 19136632]; LARP7 (BioGRID) [PMID 29845934]; LMNB2 (IntAct/BioGRID) [PMID 26496610]; MLLT3 (IntAct) [PMID 20541477]; NIFK (BioGRID) [PMID 34079125]; NOP56 (BioGRID) [PMID 34079125]; NTRK1 (BioGRID) [PMID 25921289]; NUP43 (BioGRID) [PMID 37689310]; PAF1 (IntAct/DIP/BioGRID) [PMID 15632063, 15923622, 16024656, 18469135, 19136632, 19410543 and 11 more]; PARP1 (BioGRID) [PMID 34079125]; POLR1E (BioGRID) [PMID 34079125]; POLR1G (BioGRID) [PMID 34079125]; POLR2A (IntAct/BioGRID) [PMID 16024656, 20178742].
LEO1 interacts with POLR2C (IntAct/BioGRID) [PMID 26496610]; POLR2G (IntAct/BioGRID) [PMID 26496610]; PPP1CA (IntAct/BioGRID) [PMID 27880917]; PPP1CC (BioGRID) [PMID 20305087, 30344098]; PTGES3 (BioGRID) [PMID 35271311]; PTPN11 (BioGRID) [PMID 21726809]; PTPN6 (BioGRID) [PMID 28675297, 35938192]; PXK (BioGRID) [PMID 33961781]; RAD18 (BioGRID) [PMID 31076518]; RBBP5 (DIP) [PMID 19136632]; RPL31 (BioGRID) [PMID 35831314]; RPRD2 (IntAct/BioGRID) [PMID 26496610]; RTF1 (IntAct/BioGRID) [PMID 15923622, 16024656, 18469135, 20178742, 22939629, 26344197 and 1 more]; RUVBL2 (BioGRID) [PMID 35271311]; SERF2 (BioGRID) [PMID 33961781]; SETDB1 (IntAct) [PMID 29774127]; SETMAR (IntAct/BioGRID) [PMID 26496610]; SKIC8 (IntAct/BioGRID) [PMID 16024656, 20178742, 20305087, 22451921, 24981860, 26344197 and 3 more]; SLU7 (BioGRID) [PMID 33961781]; SMG7 (BioGRID) [PMID 29395067]; SNRPA (BioGRID) [PMID 35271311]; SNRPB (BioGRID) [PMID 35271311]; SNRPC (BioGRID) [PMID 35271311]; SNRPF (BioGRID) [PMID 35271311]; SOX2 (IntAct/BioGRID) [PMID 23667531].
LEO1 interacts with SRP9 (BioGRID) [PMID 35271311]; SSRP1 (BioGRID) [PMID 22939629, 26344197, 35271311]; SUPT16H (BioGRID) [PMID 22939629, 26344197]; SUPT4H1 (BioGRID) [PMID 26344197]; SUPT5H (IntAct/BioGRID) [PMID 26344197, 26496610, 35271311]; SYCE3 (BioGRID) [PMID 33961781]; SYMPK (DIP) [PMID 19136632]; SYT2 (BioGRID) [PMID 33961781]; TAF7 (BioGRID) [PMID 22939629]; TCEA1 (IntAct/BioGRID) [PMID 20178742]; TCEA3 (IntAct/BioGRID) [PMID 32296183]; TERF2IP (BioGRID) [PMID 34079125]; TMEM115 (BioGRID) [PMID 35831314]; TOP1 (BioGRID) [PMID 35271311]; TOP1MT (IntAct/BioGRID) [PMID 26496610]; TRIM67 (BioGRID) [PMID 36215168]; TULP2 (IntAct/BioGRID) [PMID 28514442, 33961781]; UBE2A (IntAct) [PMID 19410543]; UBE2B (IntAct) [PMID 19410543]; UBE2E1 (IntAct/BioGRID) [PMID 16307923]; UBXN6 (BioGRID) [PMID 33961781]; URI1 (IntAct) [PMID 15923622]; XPO1 (BioGRID) [PMID 26673895]; ZC3H18 (BioGRID) [PMID 26344197]; ZNF330 (BioGRID) [PMID 34079125].
LEO1 interacts with ZRANB1 (BioGRID) [PMID 35944360].
LEO1 is in a complex with CDC73 (IntAct/CORUM) [PMID 14681455, 16307923, 20178742, 33811920]; CTR9 (IntAct/CORUM) [PMID 14681455, 16307923, 20178742, 33811920]; PAF1 (IntAct/CORUM) [PMID 14681455, 16307923, 20178742, 33811920]; RTF1 (IntAct) [PMID 14681455, 20178742, 33811920]; SKIC8 (IntAct/CORUM) [PMID 14681455, 16307923, 20178742, 33811920].